# NCIH1694

Organism: Homo sapiens
Source: Harmonizome dataset CCLE Cell Line Gene Expression Profiles
Set type: cell line
Association: gene-cell line associations by differential expression of gene across cell lines
Measurement: gene expression by microarray

disease: carcinoma; classic small cell lung cancer (lung primary) (Cell Line Ontology, CLO_0008013)

High expression (612):
PPP1R17, CRTAC1, TCEAL2, AKT3, SDCCAG8, CNTN2, PLAC9, DCDC1, KLC1, ARMCX5-GPRASP2, KPTN, C1orf198, ZC3H14, MACF1, RPH3A, PABPC4, RNASEH1, DISP3, BEX5, DPY19L3, ALKBH1, LOC100128288, VIPAS39, ZNF721, PGAP1,
HEPACAM2, CLCN5, MYCL, LOC100506354, MAGEA10, CABP7, DMRTB1, IMPG1, CDH23, TMEM272, RPRML, GSG1L, ZDHHC15, NEUROD1, TACR2, DPF1, KRABD2, C16orf95, ZNF594, MARK3, PPP1R13B, TIA1, IL11RA, GRIK5, KALRN,
ADAM22, ATP2B3, DGUOK, AFDN-DT, UNC80, GPR26, ZDHHC22, NEUROD6, FSIP2, RGS8, TSHR, POMT2, NAP1L3, SRR, ERH, VASH1, PRDM6, USP1, UNC79, LOC284837, PACS2, CIPC, EIF2B3, CPSF3, PAX6,
KIF26A, ATL1, COA8, PAPOLA, MMD2, WDR20, LOC283731, TMEM74, ATRX, LINC02078, DAND5, SYT14, RFPL1S, SLC8A3, LTN1, NHLH2, SYNJ1, TSPAN7, MFSD2A, SNCB, TMEM169, C17orf75, ATP5PF, VRK1, FAM13C,
PCDH9, ATG2B, MAGOHB, PDE1A, SYT6, STXBP1, LOC643355, SLC6A3, NXPH3, SLC8A2, DOCK11, LINC01551, DBH-AS1, WFIKKN2, ZNF839, LYSET, GPR12, FANCL, ZNF138, TMEFF2, HSP90AA1, NDUFB1, ZNF326, MTHFD1, DMTF1,
UPF3B, CCT8, TRIT1, REEP1, DDX24, RNF112, KCNS2, BAG5, TP73, CREB1, CSRNP3, STX1A, CA10, GPR88, FXYD7, SCG3, SHF, MTCL3, ZFPM2, PLPPR1, ZNF92, FOXG1, BMP8B, ARHGAP19-SLIT1, GET1,
ATXN3, PHTF1, ZNF638, PRIMA1, RHBDL3, NEUROD2, MYT1L, PHYHIP, TP53I11, C1orf50, ARMCX5, SLC7A14, LOH12CR2, ASH1L, GEN1, CDH24, KIDINS220, LOC100506388, RIF1, DNM1L, SUPT16H, ZNF287, CA11, PCP4, FAM135B,
EMX1, NUP210L, RAPGEF5, LOC154872, PDZD4, GATAD2B, SLC24A4, TCEAL4, KLHL15, EPHA4, FGD4, NDUFB11, VCF2, MAP3K20, CCDC177, MLH3, CRYBG3, BEX3, FBXO11, NHLH1, GRM8, TMEM130, EPC2, CEP78, MARK1,
ALMS1, GRIN3A, VPS45, BEX1, PIMREG, FXYD1, C2orf69, RBFOX3, CCNT2, TMOD2, CDK2AP1, SLC5A10, UBR7, LOC90834, ZNF385C, QSER1, GLRX5, PGM5, ADCYAP1R1, SLC26A4, NPPA, SLC17A6, SMC6, FKBP3, YWHAH-AS1,
EML6, DNAJC24, LDAH, LRP8, SRSF11, BICD1, ARHGEF3, MIS18A, ZNF254, ZNF711, SMCR5, FGF8, BTBD17, LSAMP, PPP4R3A, CDKN1B, ZNF8, MATCAP2, AKAP5, TMSB15A, ESRRG, TMSB15B, RRM2, LANCL1, HOXD-AS2,
TMEM120B, GPR6, FRMPD3, DYNC1H1, CHAF1B, CAMK2N2, YY1AP1, MOAP1, GPHN, RASL11B, TBCCD1, TRIM67, TOPBP1, KIRREL2, ACTL6B, PCYT1B, KLHL2, RBM26-AS1, KCNF1, SSTR2, PLEKHG4B, PPFIA2, APOC1P1, CPSF2, FIMP1,
SYNJ2BP, CLVS1, SYNGR4, CHRNA1, SCAF4, DPP10, RELN, KLHL26, ZNF250, PJA1, PRPSAP2, TOP3A, TMEM59L, ABCD4, SIVA1, PRKRA, NPC1L1, LRRC40, MCTS1, HPCAL4, HTATSF1, DROSHA, ANKRD65, SCNN1B, OPRK1,
MEGF11, LRFN5, RNF2, MIR9-1HG, MAP6D1, LOC100507384, WDR89, ATP5MJ, CCNE2, ATG4C, ACYP1, CPE, DDX1, SMC1A, PIK3R2, POU4F1, ZNF180, EFS, PCOLCE2, SEZ6, ADGRB3, MRPL39, FAF1, PRXL2A, PRDM13,
SYTL4, HPCA, RBFOX1, NOS1, EIF5, ZNF3, NALF2, ADAMTS8, CENPV, UBE2Q1, ENOX1, NRDE2, SEZ6L, MFAP4, TMEM235, GAP43, SLC18A3, C14orf132, CELF5, FOXO1, ASB3, ITGB1BP1, WDR47, WASF3, TRMT9B,
SUSD4, HOXC5, DCC, ZNF14, ZNF410, ITGAE, THBS3, GPR162, FGGY, CELF3, PARP2, MAGEE1, STUM, REM2, SOX11, PRR19, HAUS7, SCN1B, MAP7D2, KANK4, CLSTN2, RALYL, GINS2, NAPA, RTL5,
TDRG1, NPTX1, GRM3, PARP6, ST6GALNAC5, USP11, RUNDC3A, KLHL27, MIS12, GALNT13, VRK2, CKB, HLF, MAPT, BHLHE22, CDKN2C, SIX6, NCAN, EPS15L1, LTAP1, DBT, FBN3, RPS6KL1, RIPPLY2, ZBED8L,
ELAPOR2, RTN1, TMEM145, SCRN3, ATPSCKMT, NPAP1, GDI1, BRF1, UNC5A, STH, NEUROG2, PCDH8, ORC4, FEV, KIF5C, KLHL42, ATP6V1G2, SLC1A2, POLR3B, PBX4, TECPR1, RASL10A, SRP9, RIOK1, GPR19,
C1orf74, KCNT2, TIGD1, C5orf34, RAD51AP1, ZNF227, RUNX1T1, AMN1, ZNF343, TMEM177, PPP2R2B, UBQLN2, PGBD5, LOC100505932, PROX1, LOC100132356, PPP2R5C, SARM1, TTYH2, MED14, MCM3AP-AS1, ATP1A3, KCNJ3, ST8SIA2, YY1,
POLA1, XCL1, LMO1, TAGLN3, PAXBP1, NOVA1, PPP1R14A, ZNF248, ILF2, CCDC112, PCDHB2, FERRY3, XKR6, PAXBP1-AS1, STIL, ZBTB35, NUP35, GABRB2, GALNT5, ZYG11B, RHNO1, PHYHIPL, ENY2, PNMA8A, HDAC8,
GON4L, TLX1, LANCL2, GTF2I, MARCHF6, QTMAN, CD5, KRABD4, IFT70B, CACNA2D2, INKA2, PIN4, GRM2, SYNPR, DAPL1, YLPM1, B3GAT1, C2CD5, CDKAL1, ALPL, TEX22, PPP2R2C, WDFY3-AS2, CLVS2, COLEC11,
TMEM237, TRIM46, PSTPIP1, SUN1, CHD9, FNDC5, SRRM4, CREG2, PCDHB9, DICER1, SEC16B, RHOU, ZNF195, PDE2A, SPSB4, CDH5, GPRIN1, GABRA1, SLC22A17, FLRT1, NECAP1, KCNJ12, PNMA1, CTNND2, DRD2,
MAP4K5, PRPH, PAQR9, ADSS1, VWA5A, RHOT1, IFI27L1, TUBA1A, SON, COX11, KCNG3, JADE3, DRC8, SHD, DMXL2, WASF1, ERG28, MED1, LOC730236, ZNF260, TMEM132E, SMTNL2, SP3, FAM124A, FRMD6-AS1,
PHF6, VWA5B2, RFPL3S, EXD2, IGSF21, CDC20B, LIN52, RBMX, DACH1, TAFA5, CBLN1, TRO, KBTBD6, NEURL4, DDX42, ZNF219, ZSWIM5, UBA2, ZNF84, TMPRSS12, ZNF493, GSKIP, PDZD9, STXBP5L, CCNK,
DBH, TRAPPC11, PHF21B, BRMS1L, GABBR2, GAB3, TMEM63C, DBP, CAMK2B, TMEM35A, SLC17A7, TRIM24, C14orf93, THSD7A, JAKMIP2, SAMD14, NSL1, ENO2, ASPDH, LRRC4, STOX2, IPO9, CDKN2B-AS1, HMCN2, PPIEL,
ZNF428, PRTFDC1, FAM201A, KCNJ6, SCNN1G, SPC25, ASIC4, ATPAF1, GAL3ST3, DHRS12, GSTA4, LHFPL3

Low expression (403):
HPS3, PGBD2, GBP1P1, DALRD3, PAFAH1B2, HIVEP1, TKT, FBXW4, APEH, TM9SF4, ODF2L, ORAI1, TEX264, TRDMT1, TPRN, ARCN1, TMF1, RNASET2, APRG1, ARFGEF1, GORASP1, PTPN23, AGA, BBS12, STX3,
ABCC2, PPP2R5A, EFNA4, H4C3, MS4A6E, SLC7A11, QTGAL, CIB1, CPXCR1, EDEM1, RNF26, SLC35C1, ABRAXAS2, SNORA25, TBX15, MAT2B, TLR2, RAP2B, OSTF1, TIMP1, SPEM2, HYOU1, OR2F1, FYRD1, EDEM2,
ASIP, WBP1L, LRP2BP, TP53TG5, QARS, GYG1, IER2, ZDHHC5, LOC93622, DNM2, GPR108, OXSR1, PIH1D2, MTMR14, KRTAP1-1, SLC19A1, STT3A, MLEC, TMEM39A, MAP4, STK16, RAB22A, GNAI2, SLC25A43, BHLHE40,
ZNHIT2, RAB4A, UQCRC1, TPD52L2, CD164, BCL2L12, ADRA2B, SNHG8, CCK, FAM167B, CD55, SPCS1, NFKBIZ, CREB3L2, ZNF440, CMTM6, KANK3, HMG20B, DNAJC16, ERCC6L, TFCP2, PEX39, MFSD12, SAT1, TRAM1,
COLGALT1, METTL15, CYB561A3, CALHM5, SPG21, PPP1R3D, IL17RE, EXOSC7, ZBTB22, TMEM123, RBM7, TTC21A, SLC3A2, B3GNT2, RNF126P1, SHISA5, DPAGT1, NKAPD1, CALML6, ARPC4, ZDHHC3, UBXN11, GABARAPL1, SUN3, FCHSD1,
SLMAP, BPNT2, ACOT8, NAT1, TMEM141, SNAP23, MSC, EIF3A, TMEM234, PARP3, SPRYD3, FBXW5, LAMTOR1, GCA, MAPKAPK3, CANX, ETFB, TMEM115, LGALS1, ARFGEF2, TMBIM6, SLC27A6, GHRLOS, SEC23IP, SNHG15,
FEM1A, NFS1, ANXA5, SFT2D1, PISD, F9, SNX14, SSUH2, GDE1, EMC7, NANS, SUMF1, TMEM232, CFAP126, SLC10A7, CHMP2B, SLC25A26, GLB1, DYNC2H1, PEDS1, NRIP1, DAZAP2, CSF2, ARL8B, ELF1,
CDR1, TPRG1, SLC22A1, NCEH1, ZNF700, PDCD6IP, ALAS1, NUDT22, C11orf42, GOLGB1, ABCA6, SLC26A6, RHOG, CLIC1, HERC4, STX7, BIRC2, CLINT1, STX4, ASZ1, KDM2A, SPCS3, PHETA1, ZNF641, FBXW9,
STAT2, VCPIP1, LASP1, RIPK2, ALPK1, S100A11, WDR1, DTX2, ABCF3, RAB21, RAB8A, RBMS1, EPOR, PPP1R15A, P4HA1, PITPNM1, ZNF823, WIF1, TNFRSF1A, PLA2G15, KLF6, TAGLN2, TBC1D15, SLC33A1, ABI3BP,
PAQR7, PBXIP1, UNKL, TP53TG1, PIK3CG, KIAA0319L, TMEM217, CCDC12, SERTAD1, HTATIP2, PDLIM5, IMPDH2, GLB1L, TAF8, RSU1, MMP10, MKNK2, SIDT2, CDK20, CROT, OSBPL3, CTSD, SLC25A20, ZNF792, RPL14,
TCAIM, MAGI1-IT1, REXO2, TBC1D32, POGLUT3, COL24A1, RPUSD1, LMAN2, NAGPA, LMNB2, EGR2, ACAA1, GSDMD, ATP1A1, GADD45B, SPHAR, NADSYN1, PRKD2, PIAS3, UROS, TMEM43, FAM47B, BCL3, EGF, ZNF80,
APRT, AGTRAP, TRAPPC4, PIGV, RILPL2, MRPL2, ATXN7, LOC100506446, PNPLA6, TEKT5, PLOD1, PRKCD, PCYT2, ENTHD1, JAGN1, UPP1, LGALS8, LZTFL1, ARIH2, RRAS, ALDOA, UBXN6, IL4I1, PANX1, TRIM17,
ABHD8, VCAM1, ADPGK, LY86-AS1, CLCA3P, ZPR1, KCTD11, PLA2G4C, IFRD2, MRPL16, OCEL1, ZSCAN5A, KIF9, ADAM5, EMC3, EGOT, TRIM56, BRK1, HEBP2, CSKMT, PPP1R3B, ANGPTL4, SCN7A, BCKDK, TRAV17,
MCUB, GSTK1, UTRN, STAP1, ANXA2P1, PRKAG1, HLA-E, PNRC1, MGAT4B, HOXD12, PPM1K, CWC15, TMEM87A, RHBDF1, ATXN1, NHERF2, HLA-DMA, CLDN7, TMEM179B, UBP1, SIRPB1, TRIP10, MED18, SYS1, MYL12A,
CST8, GMPPB, MRPS18A, GC, CUBN, AAGAB, CYB561D2, UBE3A, CELA2B, YBX3, SDHD, ZNF57, RPUSD3, GBE1, EEF1D, EFHC2, USP53, B9D2, AHR, APLP2, GLRX3, UBA3, NMRK1, GRIN3B, TSPAN16,
CASP4, PAX4, SH3BGRL, ICAM3, TNIP2, TMED3, STIMATE, PDE12, SLC35E1, CAP1, DCAF6, MTMR10, ZNF600, SURF4, CCER1, NIPA2, CARNMT1, TDRD6, SLC6A11, VPS11, MSRB1, SLC6A6, RFT1, TPP1, FADD,
PSMB10, FAM50B, ARHGAP18
